# TBK1 (TANK binding kinase 1)

Organism: Homo sapiens
Source: KEA3, ARCHS4.coexp library
Content: genes co-expressed with the kinase across public RNA-seq samples

Co-expressed genes (300):
ABCB4 ABCE1 ABHD13 ABI1 ACOD1 ACTR3 ADAM17 ADORA2A AEBP2 AGBL4 ANXA5 ANXA7 APOL4 AQP9 ARC ARF6 ARFGAP3 ARID5A ARL8B ARPC5 ASNSD1 ATP13A3 ATP23 ATP6AP2 ATP6V1C1
AVIL AZIN1 BACH1 BAG4 BCAS2 BCL10 BCL2A1 BLZF1 BSNDP2 BTG3 BZW1 BZW1P2 CACUL1 CAPZA1 CAPZA2 CASP3 CASP4 CCL2 CCNC CCR5 CCRL2 CCT8 CD274 CD40 CD44
CD46 CD58 CD80 CDC123 CDK4 CETN1 CHMP1B CHMP2B CHMP5 CHP1 CLEC4E CLU CMTM6 CNBP COPB1 COQ10B CRY1 CSAG2 CSAG3 CSNK1A1 CTDSP2 CTSL CWC22 CXCL2 CXCL3
CXCL8 DCAF13 DCPH1 DCUN1D1 DDX60L DEGS1 DLD DNAJA1 DNAJB14 DNAJB9 DNAJC3 DPH3 DPY19L1 DRAM1 DTNA DUSP10 DYNLT3 DYRK2 EAF1 EEF1AKMT3 EIF2S1 EIF4E EIF5 ELL2 ERGIC2
ERP44 ETNK1 FNIP1 GALNT15 GCH1 GCLM GLA GNAI3 GNG10 GNS GPBP1 GTF2B HBS1L HIF1A HNRNPH2 HSPE1-MOB4 IER3IP1 IFI44 IFIH1 IFNGR1 IFRD1 IL1B IL1RN IL7 IRAK2
IRF9 JMJD1C KDM4C KLF10 KMO KYNU LAMTOR3 LANCL2 LARP4 LHFPL3 LLPH LMBRD1 LRRFIP2 LSM12 M6PR MAFB MAPK1IP1L MAPK6 METTL1 MIER1 MMADHC MOB1A MORF4L2 MRPL50 MTHFD2
MTND1P26 NAA15 NAMPT NAMPTP1 NBN NBPF8 NCEH1 NEURL3 NFKBIA NFKBIZ NIM1K NIP7 NMI NOL11 NPSR1 NRAS NSMAF OCLN OR10X1 OR4D2 OS9 OSGIN2 OSTC PAPOLA PDCD10
PGGT1B PIGA PLAUR PLEK PLEKHB2 PLEKHF2 PLSCR1 PMAIP1 PMP2 PNRC2 PPP1CB PPP6R3 PRDX3 PRELID3B PRPF40A PSMA1 PSMA3 PSMA6 PSMC2 PSMD10P1 PSMD12 PSMD6 PTEN RAB1A RAB21
RAB5A RAB9A RAP1B RAP2B RAP2C RBM7 RIPK2 RNF13 RNF144B RNF6 RP2 RRM2B RXYLT1 SAMSN1 SAR1B SBDS SCARA3 SCGB2B3P SDCBP SDHD SEC22B SELENOF SELENOT SERPINB2 SERPINB8
SKIL SLAMF7 SLC10A6 SLC25A32 SLC25A5P3 SLC7A11 SMIM30 SNX10 SNX2 SOD2 SPCS3 SPTLC1 SRGAP1 SRPK2P1 SSR1 STRN3 STXBP3 SWAP70 TANK TBL1XR1 TBX5 TENT5A TFB2M TIFA TIGAR
TIMM17A TIPARP TLK1 TMBIM4 TMBIM6 TMED2 TMED5 TMEM267 TMEM33 TMEM38B TMEM41B TMEM59 TMEM70 TMOD1 TMX1 TNFAIP6 TNIP3 TOM1L1 TOR1AIP1 TPD52 TPST1 TSFM TSG101 TSPAN31 TUT7
TVP23B TWF1 TXLNA TXNL1 TXNRD1 UBA6 UBC UBE2D3 UBE2FP1 UBE4A UFM1 UGCG VAPA VPS26A VTA1 WTAP XPOT YWHAZ ZC3H12A ZC3HAV1 ZFX ZMPSTE24 ZNF267 ZNF622 ZNF701
